response to trehalose
Arabidopsis thaliana, Gene Ontology annotations

Any process that results in a change in state or activity of a cell or an organism (in terms of movement, secretion, enzyme production, gene expression, etc.) as a result of a trehalose stimulus.

Identifier: GO:0010353
Synonyms: response to trehalose stimulus
Parent terms: is a response to disaccharide
Child terms with annotated genes: cellular response to trehalose stimulus (1)
Aspect: biological process
Evidence codes: IEP expression pattern; IMP mutant phenotype

Genes annotated directly (2):
- ABI4 (Integrase-type DNA-binding superfamily protein): acts upstream of or within, IMP PMID:17031512
- KIN11 (SNF1 kinase homolog 11): involved in, IEP PMID:25071807

Further genes annotated to more specific terms (1):
PAD4
